Structure: smooth muscle layer of renal artery
Species: Mus musculus
Database: Alliance of Genome Resources curated wild-type expression
Identifier: EMAPA:30003
Parent terms: is a artery smooth muscle; part of renal artery
Aspect: anatomical structure

Genes expressed here (10):
- Acta2 (actin alpha 2, smooth muscle, aorta): (TS23, immunohistochemistry) PMID:21855915; (TS26, immunohistochemistry) PMID:31808745
- Actc1 (actin, alpha, cardiac muscle 1): (TS28, RNA in situ)
- Akr1b7 (aldo-keto reductase family 1, member B7): (TS26, RNA in situ)
- Csrp1 (cysteine and glycine-rich protein 1): (TS28, RNA in situ)
- Efnb2 (ephrin B2): (TS28, knock-in reporter) PMID:11729236
- Heyl (hairy/enhancer-of-split related with YRPW motif-like): (TS23, RNA in situ)
- Itgav (integrin alpha V): (TS23, immunohistochemistry) PMID:21855915
- Myh11 (myosin, heavy polypeptide 11, smooth muscle): (TS28, RNA in situ)
- Ostf1 (osteoclast stimulating factor 1): (TS28, knock-in reporter) PMID:28936620
- Tpm2 (tropomyosin 2, beta): (TS28, RNA in situ)
